Organism: Homo sapiens
Source: Harmonizome dataset GWASdb SNP-Phenotype Associations
Set type: phenotype
Association: gene-phenotype associations by manual GWAS curation
Measurement: genetic association by data aggregation from genome-wide association and other genetic association studies

Genes (28):
CDKAL1 IGF2BP2 FGF14 ZNF295-AS1 MYCBP2 CACHD1 INVS MCM8 ERP44 SFR1 WWTR1 MUC22 RUNX1 LMNTD1 ESRRG ADRA1D GPC6 TINAG HYDIN COL4A2 TRPM3 AHNAK TGFBR3 ARPP21 SF3A2
ASTN2 CA5A CTNNA3

Set: prenatal maternal abnormality
Link: http://jjwanglab.org/gwasdb/gwasdb2/gwasdb2/go_trait/HP:0002686
